Organism: Homo sapiens
Source: Rat Genome Database disease ontology annotations
Evidence codes: EXP inferred from experiment; IAGP association of genotype and phenotype; ISO sequence orthology; ISS sequence or structural similarity

Genes annotated directly (8):
- BORCS7 (BLOC-1 related complex subunit 7): ISS from MouseDO
- TECPR2 (tectonin beta-propeller repeat containing 2): EXP from CTD PMID:26555167
- PLA2G6 (phospholipase A2 group VI): IAGP PMID:17033970; IAGP PMID:19138334; ISO PMID:18305254; 2 more
- NAGA (alpha-N-acetylgalactosaminidase): EXP from CTD PMID:2243144; IAGP PMID:2243144
- UCHL1 (ubiquitin C-terminal hydrolase L1): ISO PMID:11555633
- UCHL3 (ubiquitin C-terminal hydrolase L3): ISO PMID:11555633
- IREB2 (iron responsive element binding protein 2): ISO PMID:26506412
- PANK2 (pantothenate kinase 2): IAGP from ClinVar PMID:11479594; IAGP from ClinVar PMID:12510040; IAGP from ClinVar PMID:15843062; 5 more

Further genes annotated to more specific terms (23):
- ATP13A2 (ATPase cation transporting 13A2)
- BICD2 (BICD cargo adaptor 2)
- C19orf12 (chromosome 19 open reading frame 12)
- COASY (Coenzyme A synthase)
- CP (ceruloplasmin)
- CRAT (carnitine O-acetyltransferase)
- DCAF17 (DDB1 and CUL4 associated factor 17)
- DDX3X (DEAD-box helicase 3 X-linked)
- FA2H (fatty acid 2-hydroxylase)
- FOLR1 (folate receptor alpha)
- FTH1 (ferritin heavy chain 1)
- FTL (ferritin light chain)
- LOC126863256
- LOC130065345
- NOX1 (NADPH oxidase 1)
- REPS1 (RALBP1 associated Eps domain containing 1)
- SLC2A1 (solute carrier family 2 member 1)
- SNCA (synuclein alpha)
- SNCB (synuclein beta)
- SNCG (synuclein gamma)
- STUB1 (STIP1 homology and U-box containing protein 1)
- TANGO2 (transport and golgi organization 2 homolog)
- WDR45 (WD repeat domain 45)

Disease: neuroaxonal dystrophy
A nonspecific term referring both to the pathologic finding of swelling of distal portions of axons in the brain and to disorders which feature this finding. Neuroaxonal dystrophy is seen in various genetic diseases, vitamin deficiencies, and aging. Infantile neuroaxonal dystrophy is an autosomal recessive disease characterized by arrested psychomotor development at 6 months to 2 years of age, ataxia, brain stem dysfunction, and quadriparesis. Juvenile and adult forms also occur. Pathologic findings include brain atrophy and widespread accumulation of axonal spheroids throughout the neuroaxis, peripheral nerves, and dental pulp. (From Davis & Robertson, Textbook of Neuropathology, 2nd ed, p927)
Identifier: DOID:2367
Synonyms: adult neuroaxonal dystrophy; juvenile neuroaxonal dystrophy; late infantile neuroaxonal dystrophy; neuroaxonal dystrophies
Parent terms: is a cerebral degeneration
Child terms with annotated genes: cerebral folate receptor alpha deficiency (1); TANGO2-related metabolic encephalopathy and arrythmias (2); neurodegeneration with brain iron accumulation (22); Schindler disease type 1 (1); Karak Syndrome (1)
